Organism: Homo sapiens
Source: Harmonizome dataset GO Biological Process Annotations 2015
Set type: biological process

Genes (20):
ATG16L1, ATG16L2, ATG5, ATG7, CCL2, CD209, CLEC4M, CTBP1, CTBP2, CXCR6, DEK, GAS6, GRK2, HTATSF1, LAMTOR5, NFIA, SMARCB1, SUPT5H, UBP1, VCP

Gene set: viral genome replication
Any process involved directly in viral genome replication, including viral nucleotide metabolism. (Gene Ontology, GO_0019079)
Link: http://amigo.geneontology.org/amigo/term/GO:0019079
